Organism: Mus musculus
Source: Alliance of Genome Resources disease annotations
Evidence codes: IEA electronic annotation; TAS traceable author statement

Associated genes (16):
- Mthfd1l (methylenetetrahydrofolate dehydrogenase (NADP+ dependent) 1-like): implicated, TAS (Mthfd1l<tm1b(EUCOMM)Wtsi>) PMID:23267094 | implicated via orthology, IEA based on MTHFD1L (Hsa)
- Dync2i2 (dynein 2 intermediate chain 2): implicated via orthology, IEA based on dync2i2 (Dre)
- Mthfr (methylenetetrahydrofolate reductase): implicated, TAS (Mthfr<tm1Rzn>) PMID:11181567 | implicated via orthology, IEA based on MTHFR (Hsa)
- Cbs (cystathionine beta-synthase): implicated via orthology, IEA based on CBS (Hsa)
- Rpgrip1l (Rpgrip1-like): implicated via orthology, IEA based on RPGRIP1L (Hsa)
- Fuz (fuzzy planar cell polarity protein): implicated via orthology, IEA based on FUZ (Hsa)
- Cripto (cripto, EGF-CFC family member): implicated via orthology, IEA based on tdgf1 (Dre)
- Mtr (5-methyltetrahydrofolate-homocysteine methyltransferase): implicated via orthology, IEA based on MTR (Hsa)
- Lrp6 (low density lipoprotein receptor-related protein 6): implicated, TAS (Lrp6<Cd>) PMID:16126904; TAS (Lrp6<Cd>) PMID:10545599
- Vangl1 (VANGL planar cell polarity 1): implicated via orthology, IEA based on VANGL1 (Hsa), Vang (Dme)
- T (brachyury, T-box transcription factor T): implicated via orthology, IEA based on TBXT (Hsa)
- Mtrr (5-methyltetrahydrofolate-homocysteine methyltransferase reductase): implicated via orthology, IEA based on MTRR (Hsa)
- Col6a5 (collagen, type VI, alpha 5): implicated via orthology, IEA based on COL6A5 (Hsa)
- Vangl2 (VANGL planar cell polarity 2): implicated, TAS (Vangl2<Lp>) PMID:9545534 | implicated via orthology, IEA based on VANGL2 (Hsa), Vang (Dme)
- Pax3 (paired box 3): implicated, TAS (Pax3<Sp-1Wli>) PMID:20095975
- Mthfd1 (methylenetetrahydrofolate dehydrogenase (NADP+ dependent), methenyltetrahydrofolate cyclohydrolase, formyltetrahydrofolate synthase): implicated via orthology, IEA based on MTHFD1 (Hsa)

Shown not to apply (1):
- Vangl1 : not implicated, TAS (Vangl1<Gt(XL802)Byg>) PMID:18296642

Further genes annotated to more specific terms (34):
- Efna5 (ephrin A5)
- Cep55 (centrosomal protein 55)
- Zic3 (zinc finger protein of the cerebellum 3)
- Cc2d2a (coiled-coil and C2 domain containing 2A)
- Lmo4 (LIM domain only 4)
- Suz12 (SUZ12 polycomb repressive complex 2 subunit)
- Zbtb16 (zinc finger and BTB domain containing 16)
- Ptch1 (patched 1)
- Alx4 (aristaless-like homeobox 4)
- Actl6b (actin-like 6B)
- Cecr2 (CECR2, histone acetyl-lysine reader)
- Mks1 (MKS transition zone complex subunit 1)
- Rnf2 (ring finger protein 2)
- Slc7a3 (solute carrier family 7 (cationic amino acid transporter, y+ system), member 3)
- Kif14 (kinesin family member 14)
- Runx1 (runt related transcription factor 1)
- Cep290 (centrosomal protein 290)
- Slc7a2 (solute carrier family 7 (cationic amino acid transporter, y+ system), member 2)
- Gli1 (GLI-Kruppel family member GLI1)
- Apex1 (apurinic/apyrimidinic endonuclease 1)
- Slc7a1 (solute carrier family 7 (cationic amino acid transporter, y+ system), member 1)
- Notch3 (notch 3)
- Tmem107 (transmembrane protein 107)
- Tmem67 (transmembrane protein 67)
- Fkbp8 (FK506 binding protein 8)
- Gli2 (GLI-Kruppel family member GLI2)
- Flvcr2 (feline leukemia virus subgroup C cellular receptor 2)
- Trim36 (tripartite motif-containing 36)
- Msx2 (msh homeobox 2)
- Actl6a (actin-like 6A)
- Slc2a1 (solute carrier family 2 (facilitated glucose transporter), member 1)
- Nuak2 (NUAK family, SNF1-like kinase, 2)
- AU018091 (expressed sequence AU018091)
- Tmem216 (transmembrane protein 216)

Disease: neural tube defect
A physical disorder characterized by incomplete closure of the neural tube.
Identifier: DOID:0080074
Synonyms: Acrania; acranias; craniorachischises; Craniorachischisis; developmental neural tube defects; Diastematomyelia
Parent terms: is a physical disorder; is a Nervous System Malformations
Child terms with annotated genes: parietal foramina (2); myelomeningocele (1); anencephaly (13); spina bifida (20); Encephalocele (10)
